Succinatimonas hippei YIT 12066: curated Gene Ontology annotations
Source: UniProt-GOA
Evidence codes: EXP inferred from experiment

homoserine O-acetyltransferase activity (molecular function, GO:0004414)
- metAA (Homoserine O-acetyltransferase): enables, EXP PMID:28581482
